Kinase: PRKAA1 (protein kinase AMP-activated catalytic subunit alpha 1)
Species: Homo sapiens
Database: KEA3, PIPs library
Content: binding partners predicted by PIPs

Interacting proteins (20):
BTK, CHEK2, CRKL, CSK, DDX5, FYN, GRIA1, HCK, JAK2, MAP2K1, MAP2K2, MAPK3, NCK1, NRAS, PSEN1, SYK, TYK2, WAS, WASL, YWHAB
